colorectal cancer, somatic
Homo sapiens, Harmonizome dataset OMIM Gene-Disease Associations

Set type: phenotype
Association: gene-phenotype associations by literature evidence for phenotype-causing gene mutations
Measurement: association by literature curation

Genes (17):
- EP300 (EP300 lysine acetyltransferase)
- FGFR3 (fibroblast growth factor receptor 3)
- BAX (BCL2 associated X, apoptosis regulator)
- PIK3CA (phosphatidylinositol-4,5-bisphosphate 3-kinase catalytic subunit alpha)
- DCC (DCC netrin 1 receptor)
- AXIN2 (axin 2)
- DLC1 (DLC1 Rho GTPase activating protein)
- BRAF (B-Raf proto-oncogene, serine/threonine kinase)
- APC (APC regulator of Wnt signaling pathway)
- NRAS (NRAS proto-oncogene, GTPase)
- BUB1B (BUB1 mitotic checkpoint serine/threonine kinase B)
- MLH3 (mutL homolog 3)
- PDGFRL (platelet derived growth factor receptor like)
- MCC (MCC regulator of Wnt signaling pathway)
- CTNNB1 (catenin beta 1)
- AKT1 (AKT serine/threonine kinase 1)
- FLCN (folliculin)
